# CDK6 (cyclin dependent kinase 6)

Organism: Homo sapiens
Source: KEA3, STRING library
Content: functional partners from STRING

Associated proteins (2538):
A1BG-AS1, AARS1, AARS2, ABCA1, ABCB1, ABCC1, ABCC2, ABCE1, ABCG2, ABI1, ABI2, ABL1, ABL2, ABTB1, ACAN, ACE2, ACRV1, ACTA2, ACTB, ACTG1, ACTL6A, ACVR1B, ACVR1C, ACVR2A, ADAMTSL3,
ADCY10, ADGRG6, AFDN, AFF1, AFF3, AFP, AGO1, AGO2, AGO3, AGO4, AHR, AIRE, AKAP9, AKT1, AKT2, AKT3, ALB, ALK, ALX1, ALX3, ALX4, AMN1, AMPH, AMY2A, AMY2B,
ANAPC1, ANAPC10, ANAPC11, ANAPC2, ANAPC4, ANK1, ANK2, ANK3, ANKAR, ANKDD1A, ANKDD1B, ANKEF1, ANKFY1, ANKHD1, ANKLE1, ANKMY2, ANKRA2, ANKRD1, ANKRD10, ANKRD16, ANKRD17, ANKRD18A, ANKRD18B, ANKRD2, ANKRD20A1,
ANKRD20A2P, ANKRD20A3P, ANKRD20A4P, ANKRD22, ANKRD23, ANKRD24, ANKRD26, ANKRD27, ANKRD28, ANKRD29, ANKRD30A, ANKRD30B, ANKRD30BL, ANKRD35, ANKRD36, ANKRD36B, ANKRD36C, ANKRD37, ANKRD39, ANKRD42, ANKRD44, ANKRD46, ANKRD49, ANKRD50, ANKRD52,
ANKRD53, ANKRD54, ANKRD55, ANKRD6, ANKRD60, ANKRD61, ANKRD62, ANKRD63, ANKRD65, ANKRD66, ANKRD7, ANKRD9, ANKS1A, ANKS1B, ANKS3, ANKS4B, ANKS6, ANLN, ANXA5, APAF1, APC, APEX1, APOA2, APPBP2, AR,
ARAF, ARHGAP11A, ARHGAP19, ARHGAP27, ARHGAP29, ARHGAP45, ARHGEF1, ARHGEF12, ARHGEF28, ARHGEF3, ARID1A, ARID1B, ARID2, ARID4A, ARID4B, ARNT, ARPP19, ARX, ASB1, ASB10, ASB11, ASB12, ASB13, ASB14, ASB15,
ASB16, ASB18, ASB2, ASB3, ASB4, ASB5, ASB6, ASB7, ASB8, ASB9, ASCL1, ASF1A, ASF1B, ASH1L, ASIP, ASPM, ASZ1, ATAD2, ATAD2B, ATAD3A, ATAD3B, ATAD3C, ATE1, ATF3, ATF4,
ATG3, ATG7, ATM, ATP2C1, ATP6V1A, ATP7A, ATR, ATRX, AURKA, AURKB, AURKC, AVIL, AXIN1, AXIN2, AXL, B4GALNT1, BACE1, BAG3, BAK1, BANF1, BARD1, BAX, BBC3, BBS10, BBS4,
BCAR1, BCAS1, BCCIP, BCKDK, BCL11A, BCL11B, BCL2, BCL2A1, BCL2L1, BCL2L11, BCL2L2, BCL3, BCL6, BCR, BDNF, BECN1, BEST3, BIK, BIN1, BIN2, BIN3, BIRC2, BIRC3, BIRC5, BIRC6,
BIRC7, BIVM-ERCC5, BLK, BLM, BLNK, BMF, BMI1, BMP2, BMP4, BOLA2, BOLA2B, BOLL, BRAF, BRCA1, BRCA2, BRCC3, BRD1, BRD2, BRD3, BRD4, BRDT, BRSK1, BRSK2, BRWD1, BRWD3,
BTG2, BTK, BTRC, BUB1, BUB1B, BUB1B-PAK6, BUB3, C1QBP, CA4, CABLES1, CACUL1, CADM1, CALCR, CALCRL, CALHM5, CALM1, CALM3, CALN1, CALR, CALU, CAMK1, CAMK1D, CAMK1G, CAMK2A, CAMK2D,
CAMK4, CAMKK1, CAMKK2, CAMTA1, CANX, CAP1, CAPN1, CAPN2, CAPN3, CAPN5, CAPN6, CAPN8, CAPN9, CAPRIN1, CARD10, CARD11, CARD14, CASC3, CASK, CASKIN1, CASKIN2, CASP2, CASP3, CASP6, CASP7,
CASP8, CASP9, CAT, CAV1, CBFA2T3, CBFB, CBLC, CBX7, CCDC144A, CCDC88A, CCL2, CCL21, CCL5, CCN1, CCN2, CCNA1, CCNA2, CCNB1, CCNB2, CCNB3, CCNC, CCND1, CCND2, CCND3, CCNE1,
CCNE2, CCNF, CCNG1, CCNG2, CCNH, CCNI, CCNI2, CCNJL, CCNK, CCNL1, CCNL2, CCNO, CCNP, CCNQ, CCNT1, CCNT2, CCNY, CCNYL1, CCP110, CCT2, CCT3, CCT5, CCT6A, CCT6B, CD19,
CD24, CD244, CD274, CD28, CD34, CD3D, CD3G, CD4, CD40, CD44, CD48, CD5, CD69, CD9, CDC14A, CDC14B, CDC16, CDC20, CDC20B, CDC23, CDC25A, CDC25B, CDC25C, CDC27, CDC34,
CDC37, CDC37L1, CDC42, CDC45, CDC5L, CDC6, CDC7, CDCA2, CDCA3, CDCA7, CDCA8, CDH1, CDH13, CDH17, CDH2, CDH3, CDH8, CDK1, CDK10, CDK11A, CDK11B, CDK12, CDK13, CDK14, CDK15,
CDK16, CDK17, CDK18, CDK19, CDK2, CDK20, CDK2AP1, CDK2AP2, CDK3, CDK4, CDK5, CDK5R1, CDK5R2, CDK5RAP2, CDK7, CDK8, CDK9, CDKL3, CDKN1A, CDKN1B, CDKN1C, CDKN2A, CDKN2B, CDKN2C, CDKN2D,
CDKN3, CDT1, CDX2, CEBPA, CEBPB, CENPA, CENPE, CENPF, CENPK, CEP120, CEP135, CEP152, CEP63, CEP97, CFAP44, CFAP70, CFL1, CFLAR, CFTR, CHCHD7, CHCT1, CHD1, CHD1L, CHD3, CHD4,
CHD5, CHD6, CHD7, CHD8, CHD9, CHEK1, CHEK2, CHFR, CHKA, CHN1, CHN2, CHUK, CIB1, CILK1, CIRBP, CISH, CKAP5, CKS1B, CKS2, CLIP4, CLP1, CLSPN, CNOT7, CNPPD1, CNTN2,
CNTRL, COL1A1, COP1, COPS5, COPS6, COPS8, COQ5, CORO1A, COX18, CPAP, CPLANE2, CRBN, CREB1, CREBBP, CRKL, CROT, CRTC1, CSE1L, CSF2, CSK, CSMD1, CSNK1A1, CSNK1A1L, CSNK1D, CSNK1E,
CSNK1G1, CSNK1G2, CSNK1G3, CSNK2A1, CSNK2A2, CSNK2A3, CSNK2B, CTBP1, CTCF, CTCFL, CTDP1, CTDSP1, CTDSP2, CTDSPL, CTLA4, CTNNB1, CTPS1, CTR9, CTSB, CTSL, CTTNBP2, CTU1, CUL1, CUL2, CUL3,
CUL4A, CUL4B, CUL5, CXCL12, CXCL8, CXCR4, CYCS, CYP19A1, CYP1A1, CYP2R1, DAAM1, DAAM2, DAB2, DAPK1, DAPK2, DAPK3, DAXX, DAZL, DBF4, DBF4B, DCAF10, DCK, DDB1, DDIT3, DDIT4,
DDX1, DDX10, DDX17, DDX18, DDX20, DDX21, DDX23, DDX24, DDX27, DDX28, DDX31, DDX39A, DDX39B, DDX3X, DDX4, DDX42, DDX43, DDX46, DDX47, DDX49, DDX5, DDX50, DDX51, DDX53, DDX54,
DDX55, DDX56, DDX59, DDX6, DEDD2, DEK, DEPDC1, DGCR8, DHFR, DHH, DIABLO, DICER1, DIRAS1, DIRAS2, DIRAS3, DIS3, DIS3L, DIS3L2, DKK1, DKK3, DLC1, DLEU7, DLG1, DLG2, DLG3,
DLG4, DLG5, DLGAP5, DLK1, DLL1, DLX2, DMBT1, DMBX1, DMC1, DMTF1, DMWD, DNA2, DNAAF1, DNAAF11, DNAAF4, DNAH1, DNAH10, DNAH11, DNAH12, DNAH17, DNAH2, DNAH3, DNAH5, DNAH6, DNAH7,
DNAH8, DNAH9, DNAI4, DNAJA1, DNAJA2, DNAJA4, DNAJB1, DNAJB7, DNAJC6, DNAL1, DNHD1, DNM3, DNMT1, DNMT3A, DNMT3B, DNTT, DONSON, DOT1L, DPP10, DPP4, DPP6, DPRX, DRC3, DRGX, DROSHA,
DTL, DUSP1, DUSP10, DUSP12, DUSP13B, DUSP14, DUSP15, DUSP16, DUSP18, DUSP19, DUSP2, DUSP21, DUSP22, DUSP23, DUSP26, DUSP28, DUSP29, DUSP3, DUSP4, DUSP5, DUSP6, DUSP7, DUSP8, DUSP9, DUT,
DUXA, DYNC1H1, DYNC2H1, E2F1, E2F2, E2F3, E2F4, E2F5, E2F6, E2F7, E2F8, ECT2, ECT2L, EEF1A1, EEF1A2, EEF1E1, EEF1G, EEF2, EEF2K, EFCAB8, EGF, EGFL7, EGFLAM, EGFR, EGLN1,
EGLN2, EGLN3, EGR1, EGR2, EHMT1, EHMT2, EIF2AK1, EIF2AK3, EIF2S2, EIF3F, EIF3I, EIF4A1, EIF4A2, EIF4A3, EIF4B, EIF4E, EIF4EBP1, EIF4ENIF1, EIF4G1, EIF4H, EIF5, ELAVL1, ELP3, ELSPBP1, EML1,
EML2, EML3, EML4, EML5, EML6, ENO1, ENSA, EOMES, EP300, EP400, EP400P1, EPCAM, EPHA2, EPHB2, EPM2A, EPS15, EPS15L1, ERAS, ERBB2, ERBB3, ERCC1, ERCC2, ERCC3, ERCC4, ERCC5,
ERCC6, ERCC6L, ERCC6L2, ESCO1, ESCO2, ESD, ESPL1, ESPN, ESPNL, ESR1, ESX1, ETS1, ETS2, ETV6, EWSR1, EXO1, EXOC3, EXOC3L1, EXOC3L2, EXOC3L4, EXOC8, EYA2, EYA3, EZH1, EZH2,
F10, FADD, FAM133B, FAM227A, FANCA, FANCD2, FANCM, FANK1, FAP, FAS, FASLG, FAT1, FBH1, FBXL12, FBXL13, FBXL14, FBXL15, FBXL16, FBXL17, FBXL18, FBXL19, FBXL22, FBXL3, FBXL4, FBXL6,
FBXL7, FBXL9P, FBXO16, FBXO24, FBXO39, FBXO4, FBXO43, FBXO5, FBXO7, FBXW10, FBXW10B, FBXW2, FBXW7, FBXW8, FBXW9, FEM1A, FEM1B, FEM1C, FEN1, FGF1, FGF13, FGF19, FGF2, FGF3, FGF4,
FGF9, FGFR1, FGFR2, FGFR3, FGFR4, FHDC1, FHIT, FKBP5, FKBPL, FLNA, FLT3, FMN1, FMN2, FMNL1, FN1, FNBP1, FOCAD, FOS, FOSB, FOSL1, FOXA1, FOXA2, FOXA3, FOXB1, FOXB2,
FOXC1, FOXC2, FOXD1, FOXD2, FOXD3, FOXD4, FOXD4L1, FOXD4L3, FOXD4L4, FOXD4L5, FOXD4L6, FOXE1, FOXE3, FOXF1, FOXF2, FOXG1, FOXH1, FOXI1, FOXI2, FOXI3, FOXJ1, FOXJ2, FOXJ3, FOXK1, FOXK2,
FOXL1, FOXL2, FOXM1, FOXN1, FOXN2, FOXN3, FOXN4, FOXO1, FOXO3, FOXO4, FOXO6, FOXP1, FOXP2, FOXP3, FOXP4, FOXQ1, FOXR1, FOXR2, FOXS1, FRK, FRMPD2, FUS, FYN, FZR1, GABPB1,
GABPB2, GABRA6, GADD45A, GADD45B, GADD45G, GAK, GALK1, GALK2, GALNT1, GALNT13, GALNT7, GAPDH, GAPDHS, GAPVD1, GART, GAS7, GAST, GATA1, GATA2, GATA3, GATA4, GATA6, GBE1, GDE1, GDF15,
GDPD1, GDPD2, GDPD3, GDPD4, GDPD5, GEM, GEN1, GFAP, GFI1, GFI1B, GINS1, GINS2, GIPC1, GIPC2, GIPC3, GKN2, GLI1, GLI2, GLI3, GLIPR1, GLIS1, GLIS2, GMIP, GMNN, GMPS,
GNB1L, GP2, GPCPD1, GPHN, GPR149, GPT, GRB2, GREB1, GRID2IP, GRM1, GRN, GSC, GSC2, GSK3A, GSK3B, GSN, GSTP1, GSTT2B, GSTZ1, GTF2B, GTPBP4, GTSE1, GUK1, GYS1, GYS2,
GZF1, H1-0, H1-1, H1-10, H1-2, H1-3, H1-4, H1-5, H1-6, H1-8, H2AC18, H2AC20, H2AX, H2AZ1, H2AZ2, H2BC1, H2BC21, H3-3A, H3-3B, H3-4, H3-5, H3-7, H3C1, H3C10, H3C11,
H3C12, H3C13, H3C14, H3C15, H3C2, H3C3, H3C4, H3C6, H3C7, H3C8, H4C1, H4C11, H4C12, H4C13, H4C14, H4C15, H4C16, H4C2, H4C3, H4C4, H4C5, H4C6, H4C7, H4C8, H4C9,
HACD1, HACD2, HACD3, HACD4, HACE1, HADHB, HAS1, HAS2, HAS3, HASPIN, HBE1, HBZ, HCK, HDAC1, HDAC11, HDAC2, HDAC3, HDAC4, HDAC5, HDAC6, HDAC7, HDAC8, HDAC9, HELLS, HELZ,
HELZ2, HEPACAM2, HES1, HESX1, HEXIM1, HEY1, HFE, HGF, HHIP, HIF1A, HINFP, HINT1, HINT2, HINT3, HLTF, HMGA2, HMMR, HMOX1, HNF4A, HNRNPA0, HNRNPA1, HNRNPA1L2, HNRNPA2B1, HNRNPA3, HNRNPAB,
HNRNPC, HNRNPCL1, HNRNPCL2, HNRNPD, HNRNPDL, HNRNPK, HOPX, HOXA10, HOXA5, HOXA7, HOXA9, HOXD10, HOXD3, HP1BP3, HPGDS, HPRT1, HRAS, HSF1, HSF2, HSF4, HSFX1, HSFX2, HSP90AA1, HSP90AB1, HSP90B1,
HSPA1A, HSPA1B, HSPA2, HSPA4, HSPA5, HSPA8, HSPA9, HSPB1, HSPB2, HSPB3, HSPD1, HUNK, HUS1, ICAM1, ICE1, ID1, ID2, ID3, IDH1, IDH2, IFIT1, IFIT1B, IFIT2, IFIT3, IFIT5,
IFNAR1, IFT122, IFT25, IFT80, IFT88, IGF1, IGF1R, IGF2, IGF2BP1, IGF2BP3, IGFBP1, IGFBP3, IGFBP7, IGHV4-38-2, IHH, IKBKB, IKBKG, IKZF1, IL10, IL15, IL1RAPL1, IL2, IL2RA, IL3, IL4,
IL6, IL9, ILK, ILRUN, IMPACT, INCENP, INF2, ING1, ING4, ING5, INHBA, INO80, INPP5D, INS, INSIG1, INSIG2, INSR, INTS10, INVS, IP6K1, IP6K2, IP6K3, IPMK, IQGAP1, IQGAP3,
IRAK1, IRAK4, IRF1, IRF4, IRS1, IRS2, IRX1, IRX2, IRX3, IRX4, IRX5, IRX6, ISL1, ISL2, ISX, ITCH, ITGA5, ITGB1, ITPKB, ITPKC, ITSN1, ITSN2, JAG1, JAG2, JAK1,
JAK2, JAK3, JARID2, JAZF1, JDP2, JUN, JUNB, JUND, KANK1, KANK2, KANK3, KANK4, KAT2A, KAT2B, KAT6A, KATNA1, KATNAL1, KCNK12, KCTD19, KDELR2, KDM1A, KDM2A, KDM2B, KDM4A, KDM4B,
KDM4C, KDM5B, KDM6A, KDM6B, KDR, KEAP1, KIDINS220, KIF11, KIF12, KIF13A, KIF13B, KIF14, KIF15, KIF16B, KIF17, KIF18A, KIF18B, KIF19, KIF1A, KIF1B, KIF1C, KIF20A, KIF20B, KIF21A, KIF21B,
KIF22, KIF23, KIF24, KIF25, KIF26A, KIF26B, KIF27, KIF2A, KIF2B, KIF2C, KIF3A, KIF3B, KIF3C, KIF4A, KIF4B, KIF5A, KIF5B, KIF5C, KIF6, KIF7, KIF9, KIFC1, KIFC2, KIFC3, KIT,
KITLG, KLC1, KLC2, KLC3, KLC4, KLF10, KLF2, KLF4, KLF5, KLK3, KMT2A, KMT2B, KMT2C, KMT2D, KMT5A, KNL1, KPNA1, KPNA2, KPNA3, KPNA4, KPNA5, KPNA6, KPNA7, KRABD4, KRAS,
KSR1, LAMC1, LAPTM4A, LARS1, LASP1, LATS1, LATS2, LCK, LDB3, LDHA, LEF1, LGR5, LHB, LHX1, LHX2, LHX5, LHX6, LHX8, LHX9, LIG1, LIG3, LIG4, LIMK1, LIN28A, LIN28B,
LIN9, LINGO2, LMNA, LMNB1, LMNB2, LMO1, LMO2, LMO3, LMO4, LMX1A, LMX1B, LONRF2, LONRF3, LOX, LPIN1, LPIN2, LPIN3, LPP, LPXN, LRGUK, LRP1B, LRP6, LRRC10, LRRC23, LRRC43,
LRRC46, LRRC49, LRRC56, LRRC61, LRRC9, LRRCC1, LRRIQ1, LRRIQ3, LRRK1, LRRK2, LTB, LUM, LYN, LZTR1, MACROH2A1, MAD2L1, MAF, MAFB, MAGI3, MAK, MAML2, MAP1LC3B, MAP2K1, MAP2K2, MAP2K3,
MAP2K4, MAP2K5, MAP2K6, MAP2K7, MAP3K1, MAP3K14, MAP3K19, MAP3K2, MAP3K3, MAP3K5, MAP3K8, MAPK1, MAPK10, MAPK11, MAPK12, MAPK13, MAPK14, MAPK15, MAPK3, MAPK4, MAPK6, MAPK7, MAPK8, MAPK9, MAPKAPK2,
MAPKAPK3, MAPKAPK5, MAPKBP1, MAPT, MARS1, MAST1, MAU2, MBD2, MC1R, MCF2L2, MCL1, MCM10, MCM2, MCM3, MCM4, MCM5, MCM6, MCM7, MCM8, MCM9, MCMDC2, MCPH1, MCTS1, MDK, MDM2,
MDM4, MECOM, MECP2, MED12, MED13, MEF2A, MEF2C, MEF2D, MEIOB, MEIS1, MEIS2, MEIS3, MELK, MEN1, MET, METAP2, MGMT, MIB1, MIB2, MITF, MKI67, MKNK2, MKX, MLH1, MLIP,
MLLT1, MLLT10, MLLT11, MLLT3, MLLT6, MMEL1, MMP1, MMP13, MMP2, MMP3, MMP7, MMP9, MMUT, MNAT1, MOB1A, MOB1B, MOB2, MOB3A, MOB3B, MOB3C, MOK, MOS, MOV10, MPHOSPH8, MPND,
MPP2, MRAS, MRE11, MSH2, MSH6, MSI1, MSI2, MTAP, MTDH, MTHFD1, MTHFD1L, MTOR, MTPN, MUC1, MUS81, MUTYH, MXD1, MYB, MYBL1, MYBL2, MYC, MYCBP, MYCL, MYCN, MYH11,
MYLK4, MYO9A, MYO9B, MYOD1, MYOG, MYSM1, MZF1, NACC1, NACC2, NADSYN1, NANOG, NASP, NBN, NCAPD2, NCAPG, NCAPG2, NCAPH, NCOA1, NCOA2, NCOA3, NCOR1, NCOR2, NDC80, NDE1, NEDD8,
NEDD9, NEK2, NEK6, NEK7, NES, NET1, NEUROD1, NEUROG2, NF1, NF2, NFATC1, NFE2L1, NFE2L2, NFIB, NFKB1, NFKB2, NFKBIA, NFKBIB, NFKBID, NFKBIE, NFKBIZ, NFYB, NGF, NIM1K, NIPBL,
NKPD1, NLN, NOBOX, NOTCH1, NOTCH2, NOTCH3, NPC1, NPC1L1, NPHP3, NPM1, NQO1, NR3C1, NR4A2, NRARP, NRAS, NSD2, NSD3, NSF, NSG2, NTRK1, NUAK1, NUAK2, NUB1, NUCKS1, NUDT12,
NUDT21, NUF2, NUMA1, NUMB, NUMBL, NUP153, NUP155, NUP37, NUPR1, NUSAP1, NUTM1, NWD1, NWD2, ODAD4, ODC1, OGA, OGT, OLIG2, OMG, ORC1, ORC2, ORC3, ORC4, ORC5, ORC6,
OTP, OXA1L, OXSR1, PAICS, PAK1, PAK2, PAK3, PAK4, PAK5, PALB2, PALS2, PANK2, PAPOLA, PAPOLB, PAPOLG, PARP1, PASK, PATJ, PAX3, PAX5, PAX6, PBK, PBRM1, PBX1, PBX3,
PCDHA9, PCED1A, PCED1B, PCLAF, PCNA, PCNT, PCSK9, PDCD4, PDGFB, PDGFD, PDGFRA, PDGFRB, PDIK1L, PDK1, PDK2, PDK3, PDK4, PDLIM1, PDLIM2, PDLIM3, PDLIM4, PDLIM5, PDLIM7, PDPK1, PDZD2,
PEBP1, PECAM1, PERP, PEX10, PFN1, PGK1, PGR, PHC1, PHF21A, PHF21B, PHIP, PHKG1, PHKG2, PHLPP2, PI3, PI4KA, PI4KB, PIAS3, PIDD1, PIGA, PIGR, PIK3C2A, PIK3C2B, PIK3C2G, PIK3C3,
PIK3CA, PIK3CB, PIK3CD, PIK3CG, PIK3R1, PIK3R2, PIK3R3, PIKFYVE, PIM1, PIM2, PIM3, PIN1, PIP4K2A, PIP4K2C, PIP5K1A, PIP5K1B, PIP5K1C, PITPNA, PITPNB, PITPNC1, PITPNM1, PITPNM2, PITPNM3, PITX1, PITX2,
PITX3, PIWIL1, PIWIL4, PKM, PKMYT1, PKNOX1, PKNOX2, PLA2G4A, PLAG1, PLAGL2, PLAU, PLEC, PLK1, PLK2, PLK3, PLK4, PLK5, PMAIP1, PML, PMS2, PNCK, POGZ, POLA1, POLA2, POLD1,
POLE, POLE2, POLR1A, POLR2A, POLR3A, POT1, POTEF, POU5F1, PPARG, PPEF1, PPEF2, PPIB, PPIP5K1, PPIP5K2, PPM1A, PPM1B, PPM1D, PPP1CA, PPP1CB, PPP1CC, PPP1R11, PPP1R12A, PPP1R12B, PPP1R12C, PPP1R13L,
PPP1R16A, PPP1R16B, PPP1R26, PPP1R27, PPP1R3A, PPP1R7, PPP1R9B, PPP2CA, PPP2CB, PPP2R2A, PPP2R2B, PPP2R2C, PPP2R2D, PPP3CA, PPP3CB, PPP3CC, PPP4C, PPP4R3B, PPP5C, PPP5D1P, PPP6C, PRC1, PRDM1, PRDM10, PREX2,
PRIM1, PRIM2, PRKAA1, PRKAA2, PRKACA, PRKACB, PRKACG, PRKAG1, PRKAG2, PRKAG3, PRKAR1A, PRKAR2A, PRKAR2B, PRKCI, PRKCQ, PRKDC, PRKN, PRKX, PRMT5, PROM1, PROP1, PRRX1, PRRX2, PSKH1, PSKH2,
PSMC3, PSMC4, PSMC6, PSMD1, PSMD10, PSMD14, PSMD2, PSMD3, PSMD5, PSMD6, PSMD7, PSMD8, PSMF1, PTBP1, PTCH1, PTCH2, PTEN, PTF1A, PTGES3, PTGES3L, PTGS2, PTHLH, PTK6, PTK7, PTP4A1,
PTPA, PTPDC1, PTPN1, PTPN11, PTPN12, PTPN13, PTPN14, PTPN18, PTPN2, PTPN20, PTPN21, PTPN22, PTPN23, PTPN3, PTPN4, PTPN5, PTPN6, PTPN7, PTPN9, PTPRA, PTPRB, PTPRC, PTPRD, PTPRE, PTPRF,
PTPRG, PTPRH, PTPRJ, PTPRK, PTPRM, PTPRN, PTPRN2, PTPRO, PTPRQ, PTPRR, PTPRS, PTPRT, PTPRU, PTPRZ1, PTTG1, PUM1, PUM2, PURA, PXN, QKI, RAB12, RAB3IL1, RAB3IP, RABGEF1, RABL2B,
RAC1, RAC2, RAC3, RACK1, RAD17, RAD21, RAD21L1, RAD23B, RAD51, RAD51AP1, RAD51B, RAD51C, RAD51D, RAD52, RAD54B, RAD54L, RAD54L2, RAD9A, RAF1, RAI14, RALA, RALB, RALY, RALYL, RAN,
RANBP1, RAP1A, RAP1B, RAP2A, RAP2B, RAP2C, RARA, RARB, RASA1, RASD1, RASD2, RASL10A, RASL10B, RASL11A, RASL11B, RASL12, RASSF1, RASSF5, RAX, RAX2, RB1, RB1CC1, RBBP4, RBBP7, RBBP8,
RBL1, RBL2, RBM3, RBM34, RBM43, RBM8A, RBMS1, RBMS2, RBMS3, RBPJ, RBX1, RCC1, RCC2, RCHY1, REC8, RECK, RECQL, RECQL4, RECQL5, REL, RELA, RELB, REM1, REM2, RER1,
RERG, RERGL, RESP18, REV3L, RFC1, RFC3, RFC4, RFC5, RFXANK, RGCC, RHAG, RHD, RHEB, RHEBL1, RHOA, RHOB, RHOBTB1, RHOBTB2, RHOC, RHOD, RHOF, RHOG, RHOH, RHOJ, RHOQ,
RHOU, RHOV, RHOXF1, RHOXF2, RHOXF2B, RICTOR, RIPK3, RIPK4, RIT1, RIT2, RNASE1, RNASEH2A, RNASEL, RND1, RND2, RND3, RNF17, RNF213, RNF8, RNH1, ROCK1, ROCK2, ROS1, RPA1, RPA2,
RPA4, RPAP3, RPP25L, RPRD1B, RPS6, RPS6KB1, RPS6KB2, RPTOR, RRAD, RRAS, RRAS2, RREB1, RRM1, RRM2, RRM2B, RTF1, RTF2, RUNX1, RUNX1T1, RUNX2, RUNX3, SAE1, SAMD9, SAMD9L, SAMHD1,
SAPCD2, SARNP, SATB1, SAYSD1, SCMH1, SCYL1, SDC1, SDHA, SDHB, SDHC, SEBOX, SENP3, SEPTIN1, SEPTIN2, SEPTIN4, SEPTIN5, SEPTIN6, SEPTIN7, SERP1, SERPINB5, SERTAD1, SESN1, SET, SETD2, SETD7,
SETDB1, SETSIP, SETX, SF3B4, SFI1, SFN, SFRP1, SFRP2, SGK1, SGK2, SGK3, SGTA, SGTB, SH3GL1, SH3GL3, SH3PXD2A, SH3PXD2B, SHANK1, SHANK2, SHH, SHOX, SHOX2, SHPRH, SIN3A, SIN3B,
SIRT1, SIRT2, SIRT3, SIRT4, SIRT5, SIRT6, SIRT7, SKA3, SKP1, SKP2, SLAMF1, SLBP, SLC16A1, SLC20A1, SLC20A2, SLC25A16, SLC2A1, SLC2A10, SLC2A12, SLC2A13, SLC2A6, SLC2A8, SLC45A1, SLC45A2, SLC45A3,
SLC45A4, SLC7A11, SLF1, SLIRP, SLIT2, SLIT3, SLMAP, SMAD2, SMAD3, SMAD4, SMAD5, SMAD6, SMAD7, SMAD9, SMARCA1, SMARCA2, SMARCA4, SMARCA5, SMARCAD1, SMARCAL1, SMARCB1, SMC1A, SMC1B, SMC2, SMC3,
SMC4, SMC5, SMC6, SMG1, SMN1, SMN2, SMOX, SMURF1, SNAI1, SNAI2, SNAPC4, SNCA, SNCAIP, SND1, SNRPA, SNRPB, SNRPD2, SNRPD3, SNRPE, SNX13, SOCS1, SOCS2, SOCS3, SOD1, SOD3,
SOS1, SOX10, SOX2, SOX4, SOX5, SOX9, SP1, SPAG1, SPAG6, SPDYA, SPHK1, SPI1, SPICE1, SPO11, SPRY2, SPTA1, SRC, SRCAP, SREBF1, SREBF2, SRF, SRSF1, SRSF10, SRSF12, SRSF2,
SSH1, SSH2, SSH3, STAG2, STAM2, STAMBP, STAMBPL1, STARD9, STAT1, STAT2, STAT3, STAT4, STAT5A, STAT5B, STAT6, STIL, STIP1, STK11, STK17A, STK17B, STK24, STK25, STK26, STK3, STK32A,
STK32B, STK32C, STK33, STK38, STK38L, STK39, STK4, STK40, STMN1, STN1, STUB1, STYX, STYXL1, STYXL2, SUB1, SUCLG2, SUFU, SUGT1, SUMF2, SUMO1, SUMO2, SUMO3, SUPT6H, SUV39H1, SUZ12,
SVOPL, SYK, SYNGAP1, SYNJ1, SYNJ2, SYNPO2, SYNPO2L, SYNPR, SYNRG, SYP, TAB2, TAB3, TACC3, TAF1, TAF1L, TAF5, TAF5L, TAF9, TAL1, TANC1, TANC2, TARDBP, TASP1, TBC1D31, TBCE,
TBL1X, TBL1XR1, TBL2, TBP, TCEAL7, TCF3, TCF7L2, TCHP, TCL1A, TCL1B, TCP1, TDRD1, TDRD12, TDRD15, TDRD5, TDRD6, TDRD7, TEAD1, TEAD2, TEN1-CDK3, TEP1, TEPSIN, TERT, TET1, TET2,
TFDP1, TFDP3, TFRC, TGFB1, TGFB1I1, TGFB2, TGFBR1, TGFBR2, TGIF1, TGIF2, TGIF2LX, THBS1, THOP1, TIAM1, TICRR, TIMP1, TIMP2, TIMP3, TIPIN, TK1, TLCD2, TLR1, TLR10, TLR2, TLR3,
TLR4, TLR5, TLR6, TLR7, TLR8, TMEM243, TMEM250, TMTC1, TMTC2, TMTC3, TMTC4, TNF, TNFAIP2, TNFAIP3, TNFRSF10A, TNFRSF10B, TNFRSF14, TNFRSF1A, TNFRSF6B, TNFSF10, TNKS, TNKS2, TNRC6A, TNRC6B, TNRC6C,
TNS1, TNS2, TNS3, TNS4, TOMM34, TONSL, TOP1, TOP2A, TOP2B, TOP3A, TOPBP1, TOX, TP53, TP53BP1, TP53BP2, TP53INP1, TP53RK, TP63, TP73, TPM1, TPR, TPST1, TPST2, TPTE, TPTE2,
TPX2, TRA2A, TRA2B, TRADD, TRAF1, TRAF6, TRAF7, TRAP1, TREH, TRIB1, TRIB2, TRIB3, TRIM15, TRIM16L, TRIM24, TRIM27, TRIM71, TRIP12, TRMT13, TRNAU1AP, TRPA1, TRRAP, TSC1, TSC2, TSPYL2,
TSSK1B, TSSK2, TSSK3, TSSK4, TSSK6, TTBK1, TTBK2, TTC12, TTC16, TTC19, TTC24, TTC28, TTC31, TTC32, TTC33, TTC4, TTC8, TTF1, TTK, TUBA1A, TUBB, TUBB2A, TUBB6, TUBD1, TUBG1,
TUBG2, TUBGCP2, TUBGCP3, TUBGCP6, TUT4, TWIST1, TWSG1, TXNL4A, TXNL4B, TYMS, TYR, UACA, UBA1, UBA2, UBC, UBE2B, UBE2C, UBE2D1, UBE2E1, UBE2E2, UBE2E3, UBE2G1, UBE2I, UBE2K, UBE2N,
UBE2R2, UBE2S, UBE2T, UBE2W, UBE3A, UBXN7, UCHL1, UCP1, UGP2, UHRF1, UHRF2, ULK3, UMOD, UNCX, UNG, UPF1, UPK2, UQCC1, UQCRFS1, URGCP, USH1G, USP17L2, USP7, VARS1, VCL,
VCP, VEGFA, VEGFC, VGLL4, VHL, VIL1, VILL, VIM, VOPP1, VPS50, VPS54, VRK1, VRK2, VRK3, WDFY1, WDFY2, WDHD1, WDR17, WDR18, WDR20, WDR33, WDR37, WDR38, WDR5, WDR59,
WDR62, WDR77, WDR86, WDTC1, WEE1, WEE2, WFDC1, WNT1, WNT2, WNT2B, WNT3A, WNT4, WNT5A, WNT9A, WNT9B, WRN, WT1, WWOX, XBP1, XIAP, XPA, XPO1, XPO5, XRCC3, XRCC5,
XRCC6, XRN1, YAP1, YBX1, YWHAB, YWHAE, YWHAG, YWHAH, YWHAZ, YY1, ZAP70, ZBTB16, ZBTB17, ZBTB33, ZBTB38, ZBTB7A, ZCRB1, ZDHHC17, ZEB1, ZEB2, ZFAND3, ZFAND4, ZFC3H1, ZFP36, ZFP36L1,
ZKSCAN1, ZMAT3, ZMYM3, ZNF101, ZNF174, ZNF185, ZNF217, ZNF335, ZNF382, ZNF823, ZRANB3, ZSCAN1, ZWILCH
